Organism: Saccharomyces cerevisiae S288C
Source: Gene Ontology annotations
Aspect: cellular component
Evidence codes: EXP inferred from experiment; IBA biological aspect of ancestor; IDA direct assay; IEA electronic annotation; IMP mutant phenotype

Genes annotated directly (13):
- SAY1 (steryl deacetylase): located in, IDA PMID:18034159
- GTB1 (Gtb1p): located in, IDA PMID:16373354
- LHS1 (Hsp70 family chaperone LHS1): located in, IDA PMID:8654361; IDA PMID:8887673; IEA
- ROT2 (glucan 1,3-alpha-glucosidase ROT2): located in, IDA PMID:16373354
- SCJ1 (Scj1p): located in, IDA PMID:7744969; IEA
- YFT2 (Yft2p): located in, IMP PMID:29526591
- SCS3 (fatty acyl-CoA diphosphatase): located in, IMP PMID:29526591
- KAR2 (Hsp70 family ATPase KAR2): is active in, IBA | located in, IEA
- YOS9 (Yos9p): is active in, IBA | located in, IDA PMID:16168371
- CPR5 (peptidylprolyl isomerase family protein CPR5): located in, EXP PMID:8377189; IEA
- ERG3 (C-5 sterol desaturase): located in, IDA PMID:21737688
- MNL1 (alpha-1,2-mannosidase MNL1): located in, IDA PMID:19279007; IDA PMID:21700223; IEA
- PDI1 (protein disulfide isomerase PDI1): located in, IDA PMID:1761554; IDA PMID:21700223; IEA

Genes annotated directly: located in, IEA (4):
- EUG1 (protein disulfide isomerase EUG1)
- KRE5 (Kre5p)
- MPD1 (protein disulfide isomerase MPD1)
- SIL1 (Sil1p)

Complexes and other annotated entities (2):
- Glucosidase II complex: located in, IDA PMID:16373354
- HTM1-PDI1 exomannosidase complex: located in, IDA PMID:21700223

Further genes annotated to more specific terms (1):
HRD3

GO term: endoplasmic reticulum lumen
The volume enclosed by the membranes of the endoplasmic reticulum.
Identifier: GO:0005788
Synonyms: cisternal lumen; endoplasmic reticulum cisterna; ER cisterna; ER lumen
Parent terms: is a intracellular organelle lumen; part of endoplasmic reticulum
Child terms with annotated genes: luminal surveillance complex (3); mannosyl-oligosaccharide 1,2-alpha-mannosidase complex (2)
